# HOXC13 human tf ARCHS4 coexpression

Organism: Homo sapiens
Source: Enrichr library ARCHS4 TFs Coexp
Set type: genes whose expression correlates most with the named gene across public RNA-seq samples
Resource: http://amp.pharm.mssm.edu/archs4

Genes (299):
TMEM250, HID1, AKT2, INHBB, TNFRSF12A, TPX2, SMARCD2, ZMYND19, DAG1, HNRNPUL1, PHLDA3, IRAK1, NELFCD, CCDC47, CDH1, RPL8, ADAM15, EIF5A, RAB25, MTA2, H2AX, SLC1A5, HOXD11, RPUSD1, NSUN2,
PRELID1, RIPK4, ETF1, TFAP2A, MSX2, RNF40, HR, HNRNPAB, AP1S1, CCDC86, HOXC10, EPHB4, PTPA, DKK1, AARS1, LY6K, ADIPOR2, KRT80, SAMD4B, LRFN4, FASN, RPS6KB1, JAG2, PCNX3, NOMO1,
STUB1, KRT7, CLUH, LAMA5, USP5, RECQL4, ZNF664, SLC39A7, STIP1, ZNF217, CCT5, GJD3, FOXA1, SFN, G6PD, ASS1, PTBP1, IARS2, PES1, CERS2, LSR, BRIP1, TACSTD2, IGSF3, ATAD3A,
SCRIB, TBX2, PIP5K1A, AHCY, TRAF7, TFAP2C, SREBF1, ZNF512B, KRT19, EPN3, LRATD2, MYBBP1A, NHSL3, SLC39A1, ALYREF, TSKU, IRX5, CLPTM1L, ANKRD52, KAZALD1, RPS2P5, INTS1, SLC38A2, CLDN4, WWC1,
GNB2, ZNF703, XBP1, SACK1H, VARS1, DCLRE1B, BCAS3, STC2, RAB1B, MRPS2, WDR5, CLTC, RHOD, CANT1, MYBL2, SLC27A4, YKT6, PSMD3, TOMM40, GCN1, SF3B3, ADRM1, ACTN4, SPDEF, OVOL1,
S100A16, EEF1A2, CORO1B, CDC20, PKP3, CLTB, HOXC11, RHOV, NME2, SLC4A2, BLTP2, TUFM, MAZ, AMOTL2, TRIP6, PSMD2, ANXA9, EIF4G1, KRT18, HOXC6, SUPT5H, U2AF2, CDKN2A, XPOT, SLC25A10,
GNPNAT1, NRAS, SEMA3F, PPP1R3D, ZNF598, EMD, CEP170B, PKM, CCDC85C, PAF1, TRIM28, NACC1, VANGL1, TRIM37, TUBB4B, SENP3, FOXK2, MCIDAS, RAD23B, NECTIN1, LMNB2, ITPR3, ALDH3B2, EIF3B, HOXC4,
IPO4, JPT2, SF3B4, BCL9L, FOXC1, HEATR6, STARD10, SPR, INCENP, HSPB1, HDGF, HNRNPL, CENPB, SLC7A5, MAL2, CELSR2, HMG20B, FOXM1, INPPL1, SPTSSB, HACD2, BAMBI, CACNG4, PLK2, ICMT,
APPBP2, SEC16A, SSRP1, CSDE1, CCND1, NHERF1, PGAM5, GIPC1, AKT1S1, DDX54, GATA3, DUS1L, SRM, UBE2S, BMP7, CAPNS1, RPS2, MAGEA6, ESRP2, NOC2L, VAPB, TMEM64, SZRD1, MRPL12, AKT1,
BOP1, CDK16, PRPF19, GALNT2, PAQR4, UBE2M, UBA1, PIEZO1, E2F1, SMG5, UBE3C, CCT3, AL589743.1, TRIP13, GANAB, PROM2, CDCA5, ANLN, KRT8, ENTR1, GTF3C1, DYNC2I2, PSMD6, SEMA3C, SLC2A4RG,
RARG, UBE2Z, LLGL2, FKBP4, CRABP2, RCC1, HASPIN, SAPCD2, PKMYT1, VMP1, GPRC5A, KRT81, PAK4, PA2G4, KRT85, MYO1C, PURB, SULF2, ERF, GTF3C4, APH1A, RTN4RL1, SMG8, TMEM132A, KRT83,
JUP, THEM6, SPINT1, MYOF, GRHL2, PTGES2, IQGAP3, NCOA3, UBQLN4, ESR1, SLC52A2, CNOT12, PPP1R14B, PRSS22, TRAP1, USP32, CYB561, PPIA, CBX4, PRMT6, KHSRP, ZNF768, MNX1, SSH3
